Signature: Leukemia_Juric07_106genes
Species: Homo sapiens
Database: GeneSigDB
Description: Supplementary Table 4
Tissue: Leukemia
Study organism: Human
Platform: affy_HG-U95Av2
Source paper: PMID 17312329, SuppTable41

Genes (67):
- SRC (SRC proto-oncogene, non-receptor tyrosine kinase)
- GRB7 (growth factor receptor bound protein 7)
- RHOB (ras homolog family member B)
- NOS2 (nitric oxide synthase 2)
- ARHGEF12 (Rho guanine nucleotide exchange factor 12)
- CAV1 (caveolin 1)
- PRR5 (proline rich 5)
- DOCK1 (dedicator of cytokinesis 1)
- CD44 (CD44 molecule (IN blood group))
- MYC (MYC proto-oncogene, bHLH transcription factor)
- NCF2 (neutrophil cytosolic factor 2)
- BAIAP2 (BAR/IMD domain containing adaptor protein 2)
- WASL (WASP like actin nucleation promoting factor)
- PAK6-AS1 (PAK6 antisense RNA 1)
- IQGAP2 (IQ motif containing GTPase activating protein 2)
- DIAPH1 (diaphanous related formin 1)
- RASGRF1 (Ras protein specific guanine nucleotide releasing factor 1)
- ARHGEF7 (Rho guanine nucleotide exchange factor 7)
- NCF4 (neutrophil cytosolic factor 4)
- MYCN (MYCN proto-oncogene, bHLH transcription factor)
- ARHGAP8 (Rho GTPase activating protein 8)
- PAK6 (p21 (RAC1) activated kinase 6)
- PIP5K1C (phosphatidylinositol-4-phosphate 5-kinase type 1 gamma)
- PAK3 (p21 (RAC1) activated kinase 3)
- PRKCA (protein kinase C alpha)
- KALRN (kalirin RhoGEF kinase)
- ABL1 (ABL proto-oncogene 1, non-receptor tyrosine kinase)
- RHPN1 (rhophilin Rho GTPase binding protein 1)
- SH3RF1 (SH3 domain containing ring finger 1)
- IL1RAP (interleukin 1 receptor accessory protein)
- PDE6D (phosphodiesterase 6D)
- PRKCZ (protein kinase C zeta)
- RAB7A (RAB7A, member RAS oncogene family)
- ROCK1 (Rho associated coiled-coil containing protein kinase 1)
- VAV2 (vav guanine nucleotide exchange factor 2)
- CYBB (cytochrome b-245 beta chain)
- PARD6B (par-6 family cell polarity regulator beta)
- BMX (BMX non-receptor tyrosine kinase)
- WASF2 (WASP family member 2)
- CDC42EP2 (CDC42 effector protein 2)
- PPP1R12A (protein phosphatase 1 regulatory subunit 12A)
- ARHGEF11 (Rho guanine nucleotide exchange factor 11)
- RHOJ (ras homolog family member J)
- STX1A (syntaxin 1A)
- RPS6KB1 (ribosomal protein S6 kinase B1)
- IQGAP1 (IQ motif containing GTPase activating protein 1)
- ERBB2 (erb-b2 receptor tyrosine kinase 2)
- CDC42EP3 (CDC42 effector protein 3)
- SWAP70 (switching B cell complex subunit SWAP70)
- RHOBTB3 (Rho related BTB domain containing 3)
- DOCK9 (dedicator of cytokinesis 9)
- PARD3 (par-3 family cell polarity regulator)
- GLI1 (GLI family zinc finger 1)
- RIT2 (Ras like without CAAX 2)
- TP53 (tumor protein p53)
- AR (androgen receptor)
- CAV3 (caveolin 3)
- MPRIP (myosin phosphatase Rho interacting protein)
- MCF2 (MCF.2 cell line derived transforming sequence)
- MCF2L (MCF.2 cell line derived transforming sequence like)
- IRF4 (interferon regulatory factor 4)
- ARF1 (ARF GTPase 1)
- TRIO (trio Rho guanine nucleotide exchange factor)
- TIAM1 (TIAM Rac1 associated GEF 1)
- DIRAS3 (DIRAS family GTPase 3)
- PIP5K1A (phosphatidylinositol-4-phosphate 5-kinase type 1 alpha)
- GRB2 (growth factor receptor bound protein 2)
